Organism: Gallus gallus
Source: Gene Ontology annotations
Aspect: molecular function
Evidence codes: IBA biological aspect of ancestor; IEA electronic annotation; ISS sequence or structural similarity

Genes annotated directly (2):
- ABHD10 (abhydrolase domain containing 10): enables, IBA; IEA
- ADPRHL2 (ADP-ribosylhydrolase like 2): enables, IEA; ISS

Genes annotated directly: enables, IEA (30):
A0A8V0Y7T2, CHIA, CHIA-M31, CTBS, GAA, GAA2, GANC, GBA2, GBE1, GLA, GLB1, GLB1L, GLB1L2, GNE, GUSB, HEXA, HEXB, HEXDC, HEXDCL, IDUA, KL, KLB, LCT, MANBA, MGAM,
MYORG, MYORGL, NAGA, SI, SIIL

Further genes annotated to more specific terms (47):
ENGASE MAN2B2 NEU4 AMY1A OTOG HYAL1 HPSE MANEA MAN1B1 OTOGL HYAL2 MAN1C1 FUCA1 A0A8V0X329 LOC415478 AGL MAN1A1 EDEM3 EDEM1 MAN2A2 PARG NEU3 EDEM2 LYZ LYG3
GM2A MANEAL MAN2C1 MOGS NAGLU CEMIP LYG4 HYAL6 PGGHG CEMIP2 MAN1A2 LOC418701 NEU2 MGEA5 AMY2A LOC107049673 MAN2A1 SPAM1 GALC LOC107050229 HYAL3 FUCA2

GO term: hydrolase activity, hydrolyzing O-glycosyl compounds
Catalysis of the hydrolysis of any O-glycosyl bond.
Identifier: GO:0004553
Synonyms: O-glucosyl hydrolase activity
Parent terms: is a hydrolase activity, acting on glycosyl bonds
Child terms with annotated genes: lactase activity (1); lysozyme activity (4); L-iduronidase activity (1); chitinase activity (3); poly(ADP-ribose) glycohydrolase activity (2); mannosidase activity (14); galactosidase activity (6); glucosidase activity (12); fucosidase activity (2); hexosaminidase activity (19); amylase activity (2); alpha-sialidase activity (3); glycosylceramidase activity (4); heparanase activity (1); mannosyl-glycoprotein endo-beta-N-acetylglucosaminidase activity (1); alpha-L-arabinofuranosidase activity (2); glucuronidase activity (4); xylanase activity (1); [protein]-3-O-(N-acetyl-D-glucosaminyl)-L-serine/L-threonine O-N-acetyl-alpha-D-glucosaminase activity (1); phlorizin hydrolase activity (1)
